GO term: mitotic spindle disassembly
Species: Sus scrofa
Database: Gene Ontology annotations
Description: The controlled breakdown of the spindle during a mitotic cell cycle.
Identifier: GO:0051228
Synonyms: mitotic spindle breakdown; mitotic spindle catabolism; mitotic spindle degradation; spindle breakdown during mitosis; spindle degradation during mitosis; spindle disassembly during mitosis
Parent terms: is a mitotic spindle organization; is a spindle disassembly
Aspect: biological process
Evidence codes: IBA biological aspect of ancestor; IEA electronic annotation; ISS sequence or structural similarity

Genes annotated directly (3):
- SPAST (spastin): involved in, IEA; ISS
- VCP (valosin containing protein): involved in, IBA
- AFG2B (AFG2 AAA ATPase homolog B): involved in, IBA
